Organism: Danio rerio
Source: Gene Ontology annotations
Aspect: biological process
Evidence codes: IMP mutant phenotype

Genes annotated directly (1):
- foxd3 (forkhead box D3): acts upstream of or within, IMP PMID:16364284

Further genes annotated to more specific terms (6):
- egr2b (early growth response 2b)
- dock1 (dedicator of cytokinesis 1)
- sbf1 (SET binding factor 1)
- nsfa (N-ethylmaleimide-sensitive factor a)
- erbb3b (erb-b2 receptor tyrosine kinase 3b)
- adgrg1 (adhesion G protein-coupled receptor G1)

GO term: lateral line nerve glial cell development
The process aimed at the progression of a lateral line glial cell over time, from initial commitment of the cell to a specific fate, to the fully functional differentiated cell.
Identifier: GO:0048937
Parent terms: is a glial cell development; part of lateral line nerve glial cell differentiation
Child terms with annotated genes: anterior lateral line nerve glial cell development (2); posterior lateral line nerve glial cell development (6)
